GO term: pentose-phosphate shunt, oxidative branch
Species: Canis lupus familiaris
Database: Gene Ontology annotations
Description: The branch of the pentose-phosphate shunt which involves the oxidation of glucose 6-P and produces ribulose 5-P, reduced NADP+ and carbon dioxide (CO2).
Identifier: GO:0009051
Synonyms: oxidative branch, pentose pathway; oxidative pentose phosphate pathway; pentose phosphate pathway, oxidative branch; pentose phosphate shunt, oxidative branch; pentose-phosphate pathway, oxidative branch
Parent terms: is a NADPH regeneration; is a carbohydrate derivative metabolic process; part of pentose-phosphate shunt
Aspect: biological process
Evidence codes: IBA biological aspect of ancestor; IEA electronic annotation

Genes annotated directly (4):
- PGLS (6-phosphogluconolactonase): involved in, IBA; IEA
- G6PD (glucose-6-phosphate dehydrogenase): involved in, IBA; IEA
- H6PD (hexose-6-phosphate dehydrogenase/glucose 1-dehydrogenase): involved in, IBA; IEA
- PGD (phosphogluconate dehydrogenase): involved in, IBA
